# Trigonocephaly ptosis mental retardation

Organism: Homo sapiens
Source: Enrichr library Rare Diseases AutoRIF Gene Lists
Set type: genes associated with a disease
Resource: https://amp.pharm.mssm.edu/geneshot/

Genes (12):
CISH, ACTB, SNX13, TWIST1, FERD3L, FGFR3, PRPS1L1, DOCK3, CACNA2D2, ACTG1, MAPKAPK3, MASP1
